# ZNF335 (zinc finger protein 335)

Organism: Homo sapiens
Source: ChEA3 tissue library, brain
Content: genes co-expressed with the factor in samples of this tissue

Co-expressed genes (300):
ITIH3, RP11-478C1.8, CALCOCO1, RSAD1, RUSC2, MINK1, SPEG, RP11-463C8.4, MAPK8IP3, OGFR, DCAF12L1, AC011330.5, CC2D1A, RNF112, GS1-115G20.2, NPIPA1, ZSWIM8, MROH1, RP11-958N24.1, CAMTA2, PKD1P1, LENG8, PPIP5K1, PNPLA6, ACAP3,
RUSF1, IDUA, CEP170B, AP2M1, PKD1, INTS1, ATN1, DCTN1, PITPNM2, ABCC8, SFXN3, MICAL3, SUN1, TPCN1, CLIP2, EEF1DP4, PACS2, MCF2L, MAP3K10, TTBK1, HECTD4, RP11-1212A22.1, KIFC2, GGT7, TBC1D9B,
TUBGCP6, LMTK3, MICAL2, PIP5K1C, PLEC, NUMA1, RAPGEFL1, PLEKHG5, SPTBN4, HMGB3P7, FKBP8, GRK2, ADD1, ANAPC2, PICK1, PLCH2, AARS1, SGSM2, TOM1L2, SPTBN2, KLC2, OGA, SCAF1, JADE2, MLLT6,
CACNA1I, CNTNAP1, DNM1, SHANK1, AC000095.9, DLGAP3, VWA5B2, HID1, SLC8A2, TSPOAP1, AP3B2, MADD, SSH3, LRSAM1, PI4KA, WNK2, ACTL6B, KIF1A, UBA1, EXPH5, PRRC2A, SUN2, TRIM3, NISCH, TMEM63C,
JPH4, MAST1, CIC, ADGRB2, CLSTN3, PHLDB1, MEGF8, KNDC1, GPI, CNOT7, NCOR2, NRSN2, DGKZ, GRIN1, AC138969.4, SRCIN1, ADAM11, HDAC10, PPP2R5B, MGRN1, MTCL2, ADGRL1, PKD1P6, TLE2, PPFIA4,
TNK2, RAP1GAP, GDI1, NTM, PACS1, ABTB1, ARHGAP23, RPS6KA4, ALDOA, EEF1A2, IRF2BP1, CRHR1, NR2C2, MPRIP, ACADVL, EXOC7, RGS11, GRIK5, GIT1, STXBP1, ACO2, ARHGEF2, NDOR1, ST8SIA5, PLEKHA6,
KCNT1, ABCA3, CLIP3, SEPTIN5, CDH13, CLSTN1, KCNC3, TMEM151B, ATG2A, IQSEC2, B3GAT1, NRBP2, PSAP, GRAMD1B, CTD-2343P13.1, GOLGA7B, UNC5A, AC126544.4, ZBTB4, BRSK1, SLC22A17, BSN, TMLHE, FBXO41, UBR4,
SPATA20, GABBR1, HDAC5, PPP1R12C, RP11-108M11.3, KMT2D, KRT18P7, HIP1R, RP11-114M5.3, PPFIA3, TNXB, ENO2, MEF2D, SBF1, NRXN2, LRP1, USP20, CCDC136, SYT7, PDZD4, IGSF8, NFIX, CTIF, DAB2IP, MAN2A2,
MGAT5B, GPR162, ARHGEF4, IQSEC3, CUL9, MAPKBP1, THRA, FAM131B, ROGDI, COPG1, SYNGR1, SIN3B, ATP6V0A1, PDIA2, SLC6A1, SHISA7, SH3PXD2A, ATP1A1, STX1B, RPL31P54, PFKP, MIB2, INF2, VIPR1, TRAJ38,
PPP1R9B, APP, EVI5L, MTSS2, SAMD14, ATP13A2, BEGAIN, ATP1A3, TAOK2, ADCY6, RNF123, NFASC, DLG4, STX1A, ARFGAP1, ANKRD52, HCN2, VN2R19P, TMEM229B, RP11-61K20.1, GNAO1, PTPA, TNPO2, MAPT, NOXA1,
APLP1, CES4A, ZER1, ZFYVE28, RAB11FIP5, RFPL2, ABCA2, IQSEC1, BPIFB5P, KCNH3, CDH22, RAP1GAP2, ADGRB1, ABCF3, SLC6A7, SLC6A17, SPTBN5, WBP2, OSBP2, JPH3, PITPNM3, RP5-1187M17.10, SCAMP5, OGDHL, MAPRE3,
TESK1, ARHGEF25, PFKFB3, GRIPAP1, NEURL4, CAMSAP3, TLE5, PPL, RP11-5A19.5, ABLIM3, SNRNP70, RASGRF1, RPH3A, GALNT9, HR, CA10, APBB1, ZC3H7B, BLCAP, CACNA1B, FURIN, KIF5A, SLC12A5, SPTAN1, TMEM94
